Organism: Homo sapiens
Source: TransmiR v3, ChIP-seq

Level 1: binding at a predicted promoter (3):
hsa-mir-4485 hsa-mir-12136 hsa-mir-7-3

Transcription factor: ZNF383 (zinc finger protein 383)
